# Proteus syndrome

Organism: Rattus norvegicus
Source: Rat Genome Database disease ontology annotations
Evidence codes: ISO sequence orthology; ISS sequence or structural similarity

A syndrome characterized by highly variable, progressive features including asymmetric and disproportionate overgrowth of body parts, connective tissue nevi, epidermal nevi, dysregulated adipose tissue, vascular malformations, dysmorphic facies with seizures or intellectual disability, and tumors that has material basis in mosaicism for a somatic activating mutation in the AKT1 gene on chromosome 14q32.3. There is significant risk of deep vein thrombosis.

Genes annotated directly (2):
- Akt1 (AKT serine/threonine kinase 1): ISO from CTD; ISO from OMIM; ISO from ClinVar PMID:17576681; 2 more
- Pten (phosphatase and tensin homolog): ISO from CTD PMID:11748304; ISO from ClinVar PMID:12471211

Identifier: DOID:13482
Synonyms: Elephant Man Disease; partial gigantism of hands and feet, nevi, hemihypertrophy, and macrocephaly; Proteus like syndrome
Parent terms: is a bone development disease; is a syndrome; is a Congenital Limb Deformities; is a Multiple Abnormalities
Child terms with annotated genes: Macrocephaly Mesodermal Hamartoma Spectrum (1)
